# Leukemia_Schoch05_1693genes

Organism: Homo sapiens
Source: GeneSigDB
Tissue: Leukemia
Study organism: Human
Platform: affy_U133A
Source paper: PMID 15902281, TableS1b1

Table S1b Genomic gains and losses influence expression levels of genes located within the affected regions: a study on acute myeloid leukemias with trisomy 11

Genes (801):
AAMDC, AASDHPPT, ABCC8, ABTB2, AC084031.1, AC084851.1, AC131971.1, AC132216.1, ACAD8, ACAT1, ACP2, ACRV1, ACTN3, ADAMTS8, ADM, AGBL2, AHNAK, AIP, AKIP1, ALDH3B1, ALDH3B2, ALG8, ALG9, ALX4, AMBRA1,
AMOTL1, AMPD3, ANAPC15, ANKRD49, ANO1, ANO3, AP001324.1, AP001885.1, AP003068.6, AP2A2, APBB1, API5, APIP, APLNR, APLP2, APOA1, APOA4, APOA5, APOC3, ARAP1, ARCN1, ARFGAP2, ARFIP2, ARHGAP1, ARHGAP32,
ARHGEF12, ARHGEF17, ARL2, ARRB1, ART1, ASCL2, ASCL3, ASRGL1, ATG13, ATG2A, ATM, ATP5MG, B3GAT1, B3GAT3, B3GNT1, B3GNT6, BACE1, BAD, BARX2, BBOX1, BBS1, BDNF, BEST1, BET1L, BIRC2,
BIRC3, BMAL1, BRMS1, BRSK2, BSCL2, BTG4, C11orf16, C11orf21, C11orf24, C11ORF48, C11orf58, C11orf68, C11orf71, C1QTNF4, C1QTNF5, C2CD2L, C2CD3, CABP2, CADM1, CALCA, CALCB, CAPN1, CAPN5, CAPRIN1, CARS1,
CASP1, CASP4, CASP5, CAT, CATSPERZ, CAVIN3, CBL, CBLIF, CCDC15, CCDC81, CCDC85B, CCDC86, CCDC87, CCDC90B, CCKBR, CCND1, CCS, CD151, CD248, CD3D, CD3E, CD3G, CD44, CD5, CD59,
CD6, CD81, CD82, CDC42EP2, CDHR5, CDK2AP2, CDKN1C, CDON, CELF1, CEP126, CEP164, CEP295, CEP57, CFAP68, CFL1, CHEK1, CHKA, CHORDC1, CHRM1, CHRM4, CHRNA10, CHST1, CIMAP1A, CKAP5, CLCF1,
CLNS1A, CLP1, CLPB, CNOT12, CNTF, CNTN5, COA4, COMMD9, COPB1, CORO1B, COX8A, CPSF7, CPT1A, CREB3L1, CREBZF, CRTAM, CRY2, CRYAB, CSRP3, CST6, CSTF3, CSTPP1, CTNND1, CTR9, CTSC,
CTSD, CTSF, CTSW, CTTN, CUL5, CXCR5, CYB5R2, CYP2R1, DAGLA, DCHS1, DCPS, DDB1, DDB2, DDX10, DDX25, DDX6, DEAF1, DENND2B, DENND5A, DGAT2, DGKZ, DHCR7, DKK3, DLAT, DLG2,
DNAJC24, DNAJC4, DPAGT1, DPF2, DPP3, DRAP1, DRD2, DTX4, DUSP8, DYNC2H1, E2F8, EED, EEF1G, EFEMP2, EHBP1L1, EHD1, EHF, EI24, EIF3F, EIF3M, EIF4G2, ELF5, ELP4, EML3, EMSY,
ENDOD1, EPS8L2, ESAM, ESRRA, ETS1, EXPH5, EXT2, F2, FADD, FADS1, FADS2, FADS3, FAM111A, FAM168A, FAM86B2, FAM89B, FANCF, FAU, FBXO3, FCHSD2, FDX1, FEN1, FEZ1, FGF19, FGF3,
FIBP, FJX1, FKBP2, FLI1, FLRT1, FNBP4, FOLH1, FOLH1B, FOLR1, FOLR2, FOLR3, FOSL1, FSHB, FTH1, FUT4, FXYD2, FXYD6, FYRD1, FZD4, GAB2, GAL, GAL3ST2, GANAB, GAS2, GDPD5,
GLB1L2, GLYAT, GNG3, GPHA2, GPR137, GRAMD1B, GRIA4, GRIK4, GRK2, GRM5, GSTP1, GTF2H1, GUCY1A2, GVINP1, GYG2, H19, H2AX, HBB, HBD, HBE1, HBG1, HBG2, HIKESHI, HINFP, HIPK3,
HMBS, HNRNPUL2, HPS5, HRAS, HRH3, HSD17B12, HSPA8, HSPB2, HTATIP2, HTR3A, HTR3B, HYOU1, IFITM2, IFITM3, IFT46, IGF2-AS, IGHMBP2, IGSF9B, IL10RA, IL18, IL18BP, ILK, INCENP, INPPL1, INS,
INS-IGF2, INTS5, IPO7, IRAG1, IRF7, JAM3, JHY, JRKL, KAT5, KBTBD4, KCNA4, KCNC1, KCNE3, KCNJ1, KCNJ11, KCNJ5, KCNK4, KCNK7, KCNQ1, KCNQ1DN, KCTD14, KDM2A, KDM4D, KIAA1549L, KIF18A,
KLC2, KMT2A, KMT5B, KRTAP5-9, LDHA, LDHC, LGALS12, LGR4, LHX1, LIN7C, LMO1, LMO2, LPXN, LRFN4, LRP4, LRP5, LRRC32, LSP1, LTBP3, LTO1, LYVE1, MACROD1, MADD, MAML2, MAP3K11,
MAP4K2, MAPK8IP1, MARK2, MCAM, MDK, ME3, MED17, MEN1, MFRP, MICAL2, MMP1, MMP10, MMP12, MMP13, MMP20, MMP26, MMP27, MMP3, MMP7, MMP8, MPPED2, MPZL2, MRE11, MRPL11, MRPL17,
MRPL23, MRPL48, MRPL49, MS4A1, MS4A12, MS4A2, MS4A3, MS4A4A, MS4A5, MS4A6A, MS4A6E, MS4A7, MS4A8, MSANTD2, MSANTD4, MTA2, MTCH2, MTMR2, MTNR1B, MUC15, MUC2, MUC5AC, MUC5B, MUC6, MUS81,
MYBPC3, MYEOV, MYO7A, MYOD1, MYRF, NAA40, NAALAD2, NAALADL1, NADSYN1, NAP1L4, NARS2, NAT10, NAV2, NCAM1, NCAPD3, NDUFC2, NDUFS3, NDUFS8, NDUFV1, NECTIN1, NELL1, NEU3, NFRKB, NHERF4, NKAPD1,
NLRX1, NNMT, NOX4, NPAT, NR1H3, NRGN, NRIP3, NRXN2, NTM, NUCB2, NUMA1, NUP160, NUP98, NXF1, NXPE4, OMP, OPCML, OR51B2, OR51B4, OR51E2, OR52A1, OR52K3P, OR5I1, OSBP, OSBPL5,
OTUB1, OVOL1, P2RX3, P2RY2, P2RY6, PAAF1, PACS1, PACSIN3, PAFAH1B2, PAK1, PAMR1, PANX1, PANX3, PARVA, PAX6, PC, PCF11, PCSK7, PDE2A, PDE3B, PDGFD, PDHX, PEX16, PGA5, PGAP2,
PGGHG, PGR, PHF21A, PHLDA2, PHLDB1, PHOX2A, PICALM, PIDD1, PITPNM1, PKP3, PLAAT2, PLAAT3, PLAAT4, PLCB3, PLEKHB1, PNPLA2, POLA2, POLD3, POLD4, POLR2G, POLR2L, POU2AF1, POU2F3, PPFIA1, PPFIBP2,
PPME1, PPP1CA, PPP1R14B, PPP2R1B, PPP2R5B, PPP6R3, PRCP, PRDM10, PRDM11, PRDX5, PRG3, PRMT3, PRPF19, PRR5L, PRRG4, PRSS23, PSMA1, PSMC3, PSMD13, PTDSS2, PTGDR2, PTH, PTPRCAP, PTPRJ, PTS,
PUS3, PYGM, QSER1, RAB1B, RAB30, RAB38, RAB3IL1, RAB6A, RAD9A, RAG1, RAG2, RAPSN, RASGRP2, RASSF7, RBM14, RBM4, RBM4B, RBM7, RBMXL2, RCE1, RCN1, RDX, RELA, REXO2, RHOD,
RHOG, RIC3, RIC8A, RIN1, RNF141, RNF26, RNH1, ROBO3, ROBO4, ROM1, RP11-727A23.5, RP11-770J1.4, RP11-864I4.1, RP11-872D17.8, RPL27A, RPLP2, RPS13, RPS25, RPS3, RPS6KA4, RPS6KB2, RRAS2, RRM1, RRP8, RSF1,
RTN3, SAA1, SAA4, SAC3D1, SART1, SC5D, SCGB1A1, SCGB1D1, SCGB1D2, SCGB2A1, SCGB2A2, SCN2B, SCN3B, SCT, SCUBE2, SDHD, SERGEF, SERPING1, SERPINH1, SF1, SF3B2, SHANK2, SIDT2, SIGIRR, SIK2,
SIK3, SIPA1, SIRPB1, SIRT3, SLC15A3, SLC17A6, SLC1A2, SLC22A11, SLC22A12, SLC22A6, SLC22A8, SLC22A9, SLC25A22, SLC29A2, SLC35C1, SLC35F2, SLC37A4, SLC3A2, SLC43A1, SLC43A3, SLC67A1, SLC67A1-AS, SLC6A5, SLCO2B1, SLN,
SMCO4, SMPD1, SNORA32, SNORA3A, SNORD14C, SNORD14E, SNX15, SNX19, SORL1, SOX6, SPA17, SPCS2, SPI1, SPON1, SPTBN2, SRPRA, SRSF8, SSH3, SSRP1, ST14, ST3GAL4, STARD10, STIM1, STIP1, STK33,
STT3A, STX3, STX5, SWAP70, SYT12, SYT13, SYT8, SYTL2, TAF10, TAF1D, TAF6L, TAGLN, TALDO1, TCIRG1, TCN1, TCP11L1, TEAD1, TECTA, TENM4, TESMIN, TEX12, TH, THAP12, THRSP, THY1,
THYN1, TIGD3, TIMM10, TIMM10B, TIMM8B, TKFC, TM7SF2, TMEM109, TMEM123, TMEM126B, TMEM132A, TMEM134, TMEM135, TMEM223, TMEM258, TMEM41B, TMEM9B, TMPRSS4, TMPRSS5, TMSB4X, TMX2, TNNI2, TNNT3, TOLLIP, TOP6BL,
TP53AIP1, TP53I11, TPP1, TRAF6, TRAPPC4, TREH, TRIM21, TRIM22, TRIM29, TRIM3, TRIM34, TRIM44, TRIM48, TRIM6, TRIM66, TRIM68, TRMT112, TRPC2, TRPC6, TRPM5, TSG101, TSKU, TSPAN32, TSPAN4, TSSC4,
TTC12, TTC17, TUB, TUT1, TYR, UBE2L6, UBE4A, UBQLN3, UBXN1, UCP2, UCP3, UEVLD, UNC93B1, UNC93B2, UPK2, USH1C, USP2, USP28, USP47, UVRAG, VEGFB, VIM, VPS11, VPS37C, VWA5A,
WDR74, WEE1, WNT11, WT1, WT1-AS, YAP1, YIF1A, ZBED5, ZBTB16, ZBTB3, ZBTB44, ZDHHC13, ZDHHC5, ZFP91, ZFPL1, ZFTA, ZNF143, ZNF195, ZNF202, ZNF214, ZNF215, ZNF408, ZNHIT2, ZNRD2, ZPR1,
ZW10
